Organism: Xenopus tropicalis
Source: Gene Ontology annotations
Aspect: biological process
Evidence codes: IBA biological aspect of ancestor

Genes annotated directly (2):
- magt1 (magnesium transporter 1): involved in, IBA
- tusc3 (tumor suppressor candidate 3): involved in, IBA

Further genes annotated to more specific terms (2):
- mrs2 (magnesium transporter MRS2)
- tmem94 (transmembrane protein 94)

GO term: magnesium ion transmembrane transport
The directed movement of magnesium ion across a membrane.
Identifier: GO:1903830
Parent terms: is a magnesium ion transport; is a monoatomic cation transmembrane transport
Child terms with annotated genes: mitochondrial magnesium ion transmembrane transport (1); magnesium ion transport from cytosol to endoplasmic reticulum (1)
